GOBP_CELL_MIGRATION_INVOLVED_IN_KIDNEY_DEVELOPMENT
Homo sapiens, MSigDB 2026.2.Hs, GO biological process

cell migration involved in kidney development

Exact source: GO:0035787

Members (5):
- ADIPOQ (adiponectin, C1Q and collagen domain containing)
- PDGFA (platelet derived growth factor subunit A)
- PDGFB (platelet derived growth factor subunit B)
- PDGFRB (platelet derived growth factor receptor beta)
- VANGL2 (VANGL planar cell polarity protein 2)
